Organism: Homo sapiens
Source: Gene Ontology annotations
Aspect: molecular function
Evidence codes: IBA biological aspect of ancestor; IDA direct assay; IEA electronic annotation; ISS sequence or structural similarity

Genes annotated directly (6):
- KCNK4: enables, IDA PMID:26919430; IBA; IEA
- KCNK2: enables, ISS; IBA; IEA
- KCNK3: enables, IDA PMID:9312005; IBA
- KCNK10: enables, IDA PMID:26919430; IBA
- KCNK1: enables, IDA PMID:21653227; IBA; IEA
- TMEM175 (transmembrane protein 175): enables, IDA PMID:26317472; IDA PMID:32228865; IBA; IEA

Genes annotated directly: enables, IBA (10):
KCNK15, KCNK18, KCNK16, KCNK5, KCNK12, KCNK6, KCNK9, KCNK7, KCNK17, KCNK13

GO term: potassium ion leak channel activity
Enables the transport of a potassium ion across a membrane via a narrow pore channel that is open even in an unstimulated or 'resting' state.
Identifier: GO:0022841
Parent terms: is a potassium channel activity; is a leak channel activity
